Organism: Danio rerio
Source: FishEnrichr library GO Biological Process GeneRIF
Set type: genes linked to the term through PubMed papers that mention both

Genes (18):
- il6r (interleukin 6 receptor)
- cdh6 (cadherin 6)
- runx1 (RUNX family transcription factor 1)
- il6st (interleukin 6 cytokine family signal transduce)
- mmp15b (matrix metallopeptidase 15b)
- tal1 (T-cell acute lymphocytic leukemia 1)
- gmnn (geminin DNA replication inhibitor)
- il6 (interleukin 6 (interferon, beta 2))
- foxi1 (forkhead box i1)
- mmp15a (matrix metallopeptidase 15a)
- lgr4 (leucine rich repeat containing G protein-coupled receptor 4)
- prune2 (prune homolog 2 with BCH domain)
- pcdh17 (protocadherin 17)
- lgr6 (leucine rich repeat containing G protein-coupled receptor 6)
- stmn2b (stathmin 2b)
- dlx3b (distal-less homeobox 3b)
- pcdh19 (protocadherin 19)
- ctcf (CCCTC-binding factor (zinc finger protein))

Set: anterior lateral line development (GO:0048899)
